focal dermal hypoplasia
Homo sapiens, Harmonizome dataset DISEASES Text-mining Gene-Disease Association Evidence Scores

OMIM mapping confirmed by DO. [SN]. (Human Disease Ontology, DOID_2120)

Set type: disease
Association: gene-disease associations from automated text-mining of biomedical literature
Measurement: association by text-mining

Genes (22):
PORCN, ADH5, IKBKG, MSL3, MSL2, WLS, GOLPH3, WNT3A, HCCS, PCDH19, OFD1, ORM1, HOXB4, AMER1, MBTPS2, COL5A1, AK1, ATP7A, STS, PTER, COL1A2, GJA1
